vacuolar membrane
Aspergillus nidulans FGSC A4, Gene Ontology annotations

The lipid bilayer surrounding the vacuole and separating its contents from the cytoplasm of the cell.

Identifier: GO:0005774
Parent terms: is a bounding membrane of organelle; part of vacuole
Child terms with annotated genes: autophagosome membrane (4); vacuolar proton-transporting V-type ATPase complex (12); PAS complex (3); Ragulator complex (1); lytic vacuole membrane (83)
Aspect: cellular component
Evidence codes: IBA biological aspect of ancestor; IDA direct assay; IEA electronic annotation; ISS sequence or structural similarity

Genes annotated directly (8):
- acpA (acyl carrier protein): located in, IEA; ISS
- acvA: located in, IEA; ISS | is active in, ISS
- AN10522: located in, IEA; ISS
- ANIA_00275 (putative L-cystine transporter): is active in, IBA | located in, IEA
- ANIA_01973 (v-SNARE protein VTI1): is active in, IEA | located in, IEA
- ANIA_04478 (putative cation chloride cotransporter): is active in, IBA | located in, IEA
- atg8: located in, IEA; ISS
- avaA: located in, IDA PMID:22456509

Genes annotated directly: located in, IEA (46):
ANIA_05880, ANIA_00831, mon1, ANIA_04685, hsv2, ANIA_01148, ANIA_10791, ANIA_06232, ANIA_07510, atg11, tor, pmcC, ANIA_00471, atg18, atg22-2, ANIA_03665, ANIA_10637, dapB, ANIA_06127, ANIA_00218, ANIA_01481, ANIA_08021, ANIA_05821, ANIA_10804, ANIA_05876,
ANIA_07603, ANIA_04904, mch1, ANIA_07173, ANIA_07729, ANIA_02985, ANIA_01334, ANIA_02876, pmcB, ANIA_03088, ANIA_05088, ANIA_02827, vac8, ANIA_06986, atg22-1, ANIA_10338, ANIA_04718, iml1, pfa3, pmcA, ANIA_10305

Genes annotated directly: is active in, IBA (14):
AN1412 ANIA_00439 ANIA_00571 ANIA_00861 ANIA_04477 ANIA_04518 ANIA_04645 ANIA_04876 ANIA_04941 ANIA_07766 ANIA_07777 ANIA_08701 hmt1 sit1

Further genes annotated to more specific terms (67):
ams1, ANIA_00015, ANIA_00110, ANIA_00201, ANIA_00225, ANIA_00301, ANIA_00890, ANIA_00953, ANIA_01195, ANIA_01211, ANIA_01240, ANIA_01335, ANIA_01423, ANIA_01545, ANIA_01576, ANIA_01762, ANIA_01766, ANIA_02053, ANIA_02070, ANIA_02288, ANIA_02531, ANIA_02679, ANIA_02934, ANIA_03168, ANIA_03472,
ANIA_03681, ANIA_03888, ANIA_03898, ANIA_04019, ANIA_04235, ANIA_04408, ANIA_04416, ANIA_04766, ANIA_04990, ANIA_05083, ANIA_05198, ANIA_05606, ANIA_05632, ANIA_05720, ANIA_05856, ANIA_05857, ANIA_06544, ANIA_06623, ANIA_07272, ANIA_07314, ANIA_07839, ANIA_07879, ANIA_08150, ANIA_08340, ANIA_08488,
ANIA_08796, ANIA_09107, ANIA_09165, ANIA_10115, ANIA_10166, ANIA_10221, ANIA_10563, ANIA_10682, ANIA_10849, ANIA_11244, ANIA_11332, atg1, atg12, ncr1, schA, vp16, yvc1
